CG30403 (uncharacterized protein)
Drosophila melanogaster, GTRD 18.06

Method: at least one ChIP-seq meta-cluster of the factor in the promoter, -1000 to +100 bp from the transcription start site

Bound genes (2):
- CG8132 (uncharacterized protein)
- RpL34b (Ribosomal protein L34b)
